Organism: Homo sapiens
Source: DGIdb

Targets (4):
- KCNA5 (potassium voltage-gated channel subfamily A member 5): blocker; GuideToPharmacology
- KCNH1 (potassium voltage-gated channel subfamily H member 1): blocker; GuideToPharmacology
- KCNT1 (potassium sodium-activated channel subfamily T member 1): blocker; GuideToPharmacology
- KCNT2 (potassium sodium-activated channel subfamily T member 2): blocker; GuideToPharmacology

Compound: CLOFILIUM
